# BT20-breast

Organism: Homo sapiens
Source: Enrichr library Achilles fitness
Set type: genes whose shRNA knockdown changes the fitness of a cancer cell line more than in other lines
Resource: http://www.broadinstitute.org/achilles

Fitness increased (79):
ABCC13 ACTR2 ADGRG6 AHCYL1 ANAPC2 ARPC4 ARPC4-TTLL3 ATP1A1 BRMS1 CALM2 CBR1 CCNI CCT6A CHD6 CHRNA4 CHRNB2 CLCA3P CLDN8 CRYBB2 CTNNB1 DHX38 ESRRA FADS6 FGD4 FRK
GALNT6 GIMAP1-GIMAP5 GIMAP5 GLRX2 GOLGA4 GPN3 GPR19 GRIA4 HAS1 IL2RB INSM2 IRF8 KRTAP23-1 LPAR4 LRP11 LRRK2 MAP2K3 MAP6 MAX MFHAS1 MITF MPG NUP214 OGDH OIP5
PCBP1 PCLO PLD6 PNLIPRP1 PSMB5 RBBP7 RBM19 RNF144B RPS6KA1 SCAP SENP5 SLC18A2 SLC37A1 SLC4A9 SLC7A1 ST8SIA6 TAF2 TAS2R42 TNK2 TPM2 TRIP6 TRIR TRPM2 TUSC2 UBE3A
UTP4 YME1L1 ZCCHC3 ZSCAN32

Fitness decreased (97):
UBR5, BCL2L1, SNRPA1, ALYREF, KIF5B, LOC286297, KISS1, EHBP1, DLX3, H2AC17, SULT1C4, VPS28, RNF138, SNRPF, POLR1B, NCBP2, PRRG4, RPS12, MAT1A, NUP54, POLE2, RB1CC1, TBC1D9B, ASNS, RPS6KB1,
SOX4, IL17A, STEAP3, RASL11B, TFRC, RAB33A, FCRLA, ABCB7, USP37, KRT19, ATR, CBLL2, SMC1A, PLA2G7, SRRT, KDM3A, KRT13, NEDD8, GIT2, AP2S1, ADAR, SLC14A2, TGIF1, LUC7L2, APLP1,
NXF1, DDX39B, MKRN3, EDF1, SIX6, NCOA3, HNRNPK, FBXW11, PSMC2, ADCY3, SKA2, PCDH15, HSD11B1L, CCAR2, SPINK4, GALE, RAD17, ZNF579, WDR18, DICER1, ATP6V1G2-DDX39B, TAP2, AKR1D1, POU4F3, INSM1,
ATF4, STIL, PSMD12, CARM1, KCNB2, SEM1, DNAJC6, PRKCI, LUZP4, TONSL, GPX4, ISCU, SSRP1, PRPF18, MAD1L1, SNRPB, COL4A2, PIK3CA, PGF, SPEN, CAPZB, MYOC
